thoracoabdominoschisis
Mus musculus, Mouse Genome Informatics, Mammalian Phenotype annotations of single-gene genotypes

a congenital fissure of both the thoracic and abdominal walls

Identifier: MP:0030579
Synonyms: thoraco-abdominoschisis; thoraco-gastroschisis; thoracoabdominal schisis; thoracoceloschisis; thoracocoeloschisis; thoracogastroschisis
Parent terms: is a abnormal abdominal wall morphology

Genes whose perturbation gives this phenotype (4):
- Msx1 (msh homeobox 1): Msx1<tm2.1(cre/ERT2)Bero>/Msx1<tm1Bero> PMID:23090744
- Grhl2 (grainyhead like transcription factor 2): Grhl2<m1Nisw>/Grhl2<m1Nisw> PMID:21377456
- Pitx2 (paired-like homeodomain transcription factor 2): Pitx2<tm1Rsd>/Pitx2<tm1Rsd> PMID:10499586
- Tfap2a (transcription factor AP-2, alpha): Tfap2a<tm1Will>/Tfap2a<tm1Will> PMID:8622766
